# negative regulation of translational initiation

Organism: Dictyostelium discoideum
Source: Gene Ontology annotations
Aspect: biological process
Evidence codes: IBA biological aspect of ancestor; IEA electronic annotation

Any process that stops, prevents, or reduces the frequency, rate or extent of translational initiation.

Genes annotated directly (3):
- DDB_G0279309 (hypothetical protein): involved in, IBA
- DDB_G0284475 (hypothetical protein): involved in, IBA
- febA (hypothetical protein): involved in, IEA; IBA

Further genes annotated to more specific terms (4):
- DDB_G0283065 (PEK family protein kinase)
- ifkA (GCN2 subfamily protein kinase)
- ifkB (GCN2 subfamily protein kinase)
- ifkC (GCN2 subfamily protein kinase)

Identifier: GO:0045947
Synonyms: down regulation of translational initiation; down-regulation of translational initiation; downregulation of translational initiation
Parent terms: is a regulation of translational initiation; is a negative regulation of translation
Regulates: negatively regulates translational initiation
Child terms with annotated genes: negative regulation of translational initiation in response to stress (4)
